Organism: Homo sapiens
Source: miEAA, miRPathDB GO Biological process mature

microRNAs (35):
- hsa-let-7c-5p
- hsa-miR-1-3p
- hsa-miR-126-3p
- hsa-miR-130a-3p
- hsa-miR-130b-3p
- hsa-miR-135a-5p
- hsa-miR-135b-5p
- hsa-miR-138-5p
- hsa-miR-140-5p
- hsa-miR-142-3p
- hsa-miR-144-3p
- hsa-miR-144-5p
- hsa-miR-145-5p
- hsa-miR-182-5p
- hsa-miR-193b-3p
- hsa-miR-196b-5p
- hsa-miR-199a-5p
- hsa-miR-19a-3p
- hsa-miR-200b-3p
- hsa-miR-200c-3p
- hsa-miR-206
- hsa-miR-21-5p
- hsa-miR-22-3p
- hsa-miR-221-3p
- hsa-miR-223-3p
- hsa-miR-25-3p
- hsa-miR-301b-3p
- hsa-miR-30c-5p
- hsa-miR-31-5p
- hsa-miR-34c-5p
- hsa-miR-4295
- hsa-miR-5701
- hsa-miR-574-3p
- hsa-miR-9-5p
- hsa-miR-92b-3p

microRNA set: cardiac muscle hypertrophy
